thyroid gland disease
Xenopus laevis, Alliance of Genome Resources disease annotations

An endocrine system disease that is located in the thyroid.

Identifier: DOID:50
Synonyms: Thyroid Disease; Thyroid Diseases
Parent terms: is a endocrine system disease
Child terms with annotated genes: goiter (73); hypothyroidism (42); hyperthyroxinemia (6); thyroiditis (28); hyperthyroidism (67); thyroid malformation (2); Thyroid Neoplasms (72)
Evidence codes: IEA electronic annotation

Associated genes (18):
- braf.L (B-Raf proto-oncogene, serine/threonine kinase L homeolog): implicated via orthology, IEA based on BRAF (Hsa)
- braf.S (B-Raf proto-oncogene, serine/threonine kinase S homeolog): implicated via orthology, IEA based on BRAF (Hsa)
- dio1.L (deiodinase, iodothyronine type 1 L homeolog): implicated via orthology, IEA based on DIO1 (Hsa)
- golga5.L (golgin A5 L homeolog): implicated via orthology, IEA based on GOLGA5 (Hsa)
- golga5.S (golgin A5 S homeolog): implicated via orthology, IEA based on GOLGA5 (Hsa)
- minpp1.L (multiple inositol-polyphosphate phosphatase 1 L homeolog): implicated via orthology, IEA based on MINPP1 (Hsa)
- minpp1.S (multiple inositol-polyphosphate phosphatase 1 S homeolog): implicated via orthology, IEA based on MINPP1 (Hsa)
- pten.L (phosphatase and tensin homolog L homeolog): implicated via orthology, IEA based on PTEN (Hsa) | marker via orthology, IEA based on PTEN (Hsa)
- pten.S (phosphatase and tensin homolog S homeolog): marker via orthology, IEA based on PTEN (Hsa) | implicated via orthology, IEA based on PTEN (Hsa)
- rap1gap.L (RAP1 GTPase activating protein L homeolog): marker via orthology, IEA based on RAP1GAP (Hsa)
- rap1gap.S (RAP1 GTPase activating protein S homeolog): marker via orthology, IEA based on RAP1GAP (Hsa)
- rapgef3.L (Rap guanine nucleotide exchange factor 3 L homeolog): marker via orthology, IEA based on RAPGEF3 (Hsa)
- rapgef3.S (Rap guanine nucleotide exchange factor 3 S homeolog): marker via orthology, IEA based on RAPGEF3 (Hsa)
- secisbp2.L (SECIS binding protein 2 L homeolog): implicated via orthology, IEA based on SECISBP2 (Hsa)
- sod2.L (superoxide dismutase 2 L homeolog): implicated via orthology, IEA based on SOD2 (Hsa)
- sod2.S (superoxide dismutase 2 S homeolog): implicated via orthology, IEA based on SOD2 (Hsa)
- tert.L (telomerase reverse transcriptase L homeolog): implicated via orthology, IEA based on TERT (Hsa)
- tg.L (thyroglobulin L homeolog): implicated via orthology, IEA based on TG (Hsa)

Further genes annotated to more specific terms (170):
dnmt1.S slc26a4.2.S pax8.L cd40.S il10.S igf1.L foxe1.L flt1.S slc26a4.3.L glis3.L duox2.L il6r.S ctnnb1.S ptprb.L il10.L lta.L ifng.L cat.2.S ctla4.L lef1.L kdr.S gc.S cd40lg.S cd34.S igf1r.S
wdr3.L mapk1.S adrb2.L kdr.L tnf.S myc.L cdh1.L runx3.S robo4.L trhr.S ccnd1.S ca1.L ifng.S tp53.L cd93.S kmt2d.L adrb2.S fkbp1b.L tp53.S il18.L hras.L duox2.S flt1.L nkx2-5.L thra.L
cd40lg.L itgb3.L il6.L ptprb.S thra.S dnmt1.L myc.S brd4.L vdr.L xrcc1.S tshb.S fas.S igf1r.L tlr3.L ndufa13.L cat.2.L igf1.S kif1a.L cat.3.L cd93.L nkx2-1.L serpine1.S slc26a4.S vegfa.S irs4.S
hspd1.L cdh1.S flt4.S srgap1.S cbx7.L trh.L esr2.L mycbp2.S tbl1x.S il18.S cdh16.L foxe1.S tbl1x.L nkx2-5.S trhr.L flt4.L ctnnb1.L ptpn22.L hspd1.S serpine1.L zfat.L cat.3.S mthfr.S xrcc1.L pax8.S
thrb.S mthfr.L rxrg.S gstp1.L ret.S tshr.S tpo.S cyp1a1.L lta.S runx3.L ret.L cd40.L trh.S il6r.L kmt2d.S atp6v0c.L il1b.S glis3.S cyp1a1.S alb.L adipoq.S ezh2.S tshb.L adipoq.L tnf.L
kif1a.S srgap1.L il1b.L vegfa.L fkbp1b.S irs4.L il6.S habp2.L slc26a4.L slc5a5.L ogg1.L nras.L alb.S c4a.L cdh5.L ezh2.L thrb.L cbx7.S tshr.L ctla4.S mycbp2.L dicer1.L bank1.L ttr.S vdr.S
slc26a4.3.S dicer1.S cd34.L atp6v0c.S ttr.L mapk1.L mbl2.L lef1.S robo4.S iyd.L wdr3.S cat.L slc26a4.2.L ccnd1.L rxrg.L ubr1.L cdh5.S brd4.S atm.L lrp2.L
